Organism: Mus musculus
Source: Gene Ontology annotations
Aspect: biological process
Evidence codes: IBA biological aspect of ancestor; IDA direct assay; IEA electronic annotation; IMP mutant phenotype; ISO sequence orthology

Genes annotated directly (12):
- Flt3l (FMS-like tyrosine kinase 3 ligand): involved in, IMP PMID:38701783; IEA; ISO
- Trpm2 (transient receptor potential cation channel, subfamily M, member 2): involved in, IMP PMID:21753080
- Il4 (interleukin 4): involved in, ISO
- Azi2 (5-azacytidine induced gene 2): acts upstream of or within, IMP PMID:23610142
- Cd40lg (CD40 ligand): involved in, ISO
- Csf2 (colony stimulating factor 2 (granulocyte-macrophage)): involved in, ISO; IEA
- Irf8 (interferon regulatory factor 8): involved in, IMP PMID:12461077; IEA
- Gata1 (GATA binding protein 1): acts upstream of or within, IDA (results in acquisition of features of dendritic cell) PMID:17505015
- Trem2 (triggering receptor expressed on myeloid cells 2): involved in, IEA; ISO
- Lyn (Lyn proto-oncogene, Src family tyrosine kinase): involved in, IMP PMID:16034130; IBA
- Batf3 (basic leucine zipper transcription factor, ATF-like 3): involved in, IMP PMID:20351058
- Flt3 (FMS-like tyrosine kinase 3): involved in, IMP PMID:18469816

Genes annotated directly: involved in, IEA (4):
- Axl (AXL receptor tyrosine kinase)
- Gas6 (growth arrest specific 6)
- Irf4 (interferon regulatory factor 4)
- Irf9 (interferon regulatory factor 9)

Further genes annotated to more specific terms (28):
Dcstamp F2rl1 Gimap5 Notch2 Gimap3 Nfkb2 Batf2 Prtn3 Itgb6 Taok3 Slamf9 Tnfsf9 Relb Camk4 Itgb8 Ccr7 Spi1 Psen1 Batf Ubd Bcl3 Tgfbr2 Ltbr Pirb Rbpj
Traf6 Ccl19 Tgfb1

GO term: dendritic cell differentiation
The process in which a precursor cell type acquires the specialized features of a dendritic cell. A dendritic cell is a leukocyte of dendritic lineage specialized in the uptake, processing, and transport of antigens to lymph nodes for the purpose of stimulating an immune response via T cell activation.
Identifier: GO:0097028
Parent terms: is a mononuclear cell differentiation
Child terms with annotated genes: follicular dendritic cell differentiation (2); plasmacytoid dendritic cell differentiation (2); myeloid dendritic cell differentiation (24); mature conventional dendritic cell differentiation (5)
